HDAC3 Inhibitor
Homo sapiens, Probes & Drugs

Targets (4):
- HDAC1 (histone deacetylase 1): biochemical pActivity 7.93; cellular pActivity 7.93
- HDAC2 (histone deacetylase 2): biochemical pActivity 7.05; cellular pActivity 7.02
- HDAC3 (histone deacetylase 3): biochemical pActivity 8.09
- NCOR2 (nuclear receptor corepressor 2): biochemical pActivity 8.09
